Organism: Homo sapiens
Source: ChEA3, ARCHS4 co-expression library
Content: the 300 genes whose expression follows the factor's most closely across public RNA-seq samples

Co-expressed genes (300):
SMARCA5, RPL31, PHF21B, RPL41, NBEAL1, CECR2, SOX2, IGDCC3, MARCKSL1, NKAIN1, FOXB1, RCOR2, CACNG7, ZNF738, SALL2, MAP6, CHCHD3, TMSB15A, RPL9, TMEM256, AUTS2, GREB1L, FXR1, RPL36, RPLP1,
LIN28A, TAGLN3, RPL37A, RND2, POU3F2, TUBB2B, EPHB2, LINGO1, RPS27, DPYSL4, IGF2BP1, CNTN2, SCRT1, TMEFF1, VANGL2, H3-3A, ELAVL3, DPYSL3, MSANTD3-TMEFF1, MIDN, GPC2, EBF3, BRSK2, FNDC5, UBL5,
SOX12, EFS, FAM171A2, NHLH1, NHLH2, SBK1, PTMA, ZIC2, RPL7, NREP, CRMP1, KLHL23, DRAXIN, TUBB3, RPS19, SOX21, UNCX, NLGN2, COMMD6, SSBP3, HNRNPA1, NOVA2, RPL34, TEAD2, FIGNL2,
SINHCAF, SNRPF, RPL35A, DPYSL5, MEX3A, SEPTIN3, ZIC5, SEMA6A, FGFR1, PLPPR3, ATP5MC2, KHDRBS1, ACVR2B, FZD3, HNRNPA0, KLHL35, PRTG, NCAM1, RPS14, MTCL3, KNOP1, RPL36A, TRIM71, KCNK18, NEFM,
SMARCC1, RPS29, APC2, SDK2, CNTFR, SRRM3, POU3F4, PCBP4, TMEM200B, SMARCA4, CCNI, PPP2R2A, ZNF618, IGFBPL1, BASP1, TUBA1A, LRRN1, ADGRL1, RBFOX2, CBX2, KIF5C, KCNQ2, INA, PABPN1, ZFHX4,
SKIDA1, CBARP, TCF7L1, CELF3, ANKRD13B, RPL21, RPL30, NDUFS5, RPL6, TMEM258, CTNNBIP1, ABI2, MTATP8P2, ROBO3, CRABP1, ZNF423, PTPRS, TRAF4, CADM4, HMGN2P4, ADGRL2, ASIC1, WASH5P, FZD7, SUMO2,
IGLVIVOR22-1, MRPS21, SEM1, CENPV, ZNF503, MAGED4B, DRD2, TPSG1, STMN2, IGLON5, VASH2, ZNF48, TSPAN11, PBX3, LHX5, LRRC4B, SEZ6L2, TCAF1, ATCAY, SPSB4, OLIG3, PATZ1, MEX3D, ZNF608, ST8SIA2,
KRT77, PSIP1, STMN1, SALL1, ZMAT4, GPR173, GNG3, VRTN, LORICRIN, COXFA4, TMEM169, GAP43, MACROH2A2, B4GALNT4, FAM131B, ELAVL4, PBX1, FOXA2, SV2A, GDAP1L1, CSNK1E, HDAC2, NIPSNAP1, TOX3, TUBB,
RPL13A, CCDC167, ATP5MF, COX7C, ZNF532, ZC2HC1A, CAMKV, PTCH1, CTXN1, CUTA, NALF2, H4C3, UCHL1, TLE1, COX6B1, GTF2IP1, SNRPD2, LMX1A, GRIK5, NOVA1, JPH4, COL26A1, ROMO1, RPL6P2, GLDCP1,
MDK, NLGN4X, MAP1B, AGAP1, NDUFB4, ELAVL2, TMSB15B, SMO, CCNB1IP1, CBX1, CNIH2, RPL11, PCGF2, IGF2BP3, KIAA0408, RHBDL3, APCDD1, CELSR3, DYNC1I2, CELF5, ARID1A, SCRT2, SEPHS1, NYAP1, TMEM200C,
DISP3, ZNF219, UGT3A2, NDUFA13, HIC2, ELOB, STMN4, STOX2, RSF1, ARHGAP33, NT5DC2, LMTK3, HMGB3, STMN3, RPAIN, ZFHX2, DUSP8, DMRTA2, SFRP1, RAX, ARK2C, MYH10, PIANP, JPT1, MAP2,
WDR54, FOXD3, TRAM1, ATP5ME, IGF2BP2, TMA7, INSM1, MEX3B, FBXL19, APLP1, TCEAL7, USP44, ADAMTS7, FKBP4P1, EBF1, YWHAE, MLLT11, KRT1, DYNLT2B, SNURF, CPT1A, CCDC160, CACHD1, ANKRD36BP1, JARID2

Transcription factor: POU3F1 (POU class 3 homeobox 1)
